Organism: Homo sapiens
Source: Harmonizome dataset WikiPathways Pathways 2024
Set type: pathway
Association: protein-pathway associations from curated pathways
Measurement: association by literature curation

Genes (7):
TP63, RHOA, ARHGEF2, ARHGAP29, TFAP2A, TGFB3, IRF6

Gene set: Hypothetical craniofacial development pathway
Link: https://www.wikipathways.org/pathways/WP3655.html
